# ZNF248 (zinc finger protein 248)

Organism: Homo sapiens
Source: ChEA3 tissue library, all tissues
Content: genes co-expressed with the factor in samples of this tissue

Co-expressed genes (300):
RTN1 GRIA4 TUBA1A WSB1 INA CKAP2P1 GNG2 FXYD6 KLC1 SSBP2 RP11-91J3.1 MAP2 NREP ELAVL2 HSDL1 CRMP1 MLLT11 TAGLN3 CLASP2 TUBB2B PKIA PCDHB10 AC018865.5 FAM13C CTNNA2
TUBB3 RUFY3 INSM2 ZSCAN23 NOVA1 TTC3 CTD-2651B20.2 MTNR1A PJA2 CADM1 USP33 ZNF778 ATCAY AL135791.1 AC026369.1 RIMKLA CYSLTR2 ENO2 KIF3A ICE2P2 TRBV13 GSTA4 MOAP1 RP11-365D9.1 PHACTR3
GRIK2 AMER2 BEND5 BEX4 TERF2IP GAP43 ATAT1 DPYSL5 EEF1B2P5 BEX1 REEP1 GRIA3 AKAP6 NRXN3 FNBP1L PFN2 LL0XNC01-16G2.1 WASF1 FRMPD2B TUBB2A AC079767.3 C18orf32 AC016727.3 YWHAQ RP11-1G11.2
GRIA1 ANKRD36 IL33R RP11-576N17.3 TSPAN7 RTP1 TUSC3 MAPK8 UBE2E3 TMEM169 ISLR2 CEP170 NAP1L3 BLCAP PCDHB2 KIF3C ST8SIA2 BEX2 DLG2 RP13-685P2.8 NME7 CD200 UCHL1 RP4-758J24.4 MTCO2P2
SEZ6L TTLL7 ADD2 ATP6V1G2 JPT1 SLC16A14 LINC02210 PSPHP1 RP11-20I20.1 LRRTM2 DNAJC18 MAGED4B ZNF286B DCC CADM2 MRFAP1L1 SERINC1 KIDINS220 AC074367.1 RIC3 SERP2 AC011753.6 ELAVL4 ANKS1B CARMIL3
PPFIA2 AC133141.1 ICA1L FEZ1 PIK3R3 CELF3 MARCHF6 MPPED2 ATXN7L3B DYNC1I1 GPM6A FAM241B RP1-161N10.1 ATF7IP GNG3 CTD-3105H18.5 CLEC16A ANKRD36B NDRG4 RP4-764D2.1 SREK1 USP11 ZNF737 RP11-266K4.1 ZNF300
TTC9B ZNF708 RFX3 GDAP1L1 SRGAP3 LCORL ARHGEF9 RP11-618K16.4 DISP3 MAP1B MAP6 APBB1 STMN4 ZNF292 GRIA2 SYT11 SYT1 ANKRD46 PCDH9 IGSF1 PLPPR1 ITSN1 ZNF319 PEBP1 PGM2L1
AC083863.5 CELF5 DIO2 SCN3B SGIP1 LRRC49 FBXO3 SCOC SETBP1 STMN2 REM2 DNER PJA1 VSTM2A SGSM1 ZNF347 KLHL7 ARMCX1 CACNA1E TMTC4 ZC2HC1A CREG2 SENP7 SOX11 COX7BP1
XKR4 ZFHX4 RIMS2 STXBP1 TCF4 TMEM25 SLC25A36 ZNF37BP C14orf132 PLCB4 CDK5R1 MAPK10 RPL7L1P1 KMT2E KALRN AASDHPPT RCN2 TCEAL7 RP11-124L9.1 RAB3C PCDH10 PNMA8A L3MBTL1 CNR1 RPS6KL1
PNMA1 PCLO APOLD1 DNM1L RP11-631M21.7 NCAM1 LSAMP KIF1B SNAP91 RUFY2 PNMA2 PCNX4 GAD1 ATRX NMNAT2 FSD1L MAP4K5 FZD3 CNIH2 GET1 RP11-478C6.6 CSRNP3 SYT5 NDFIP1 RUNX1T1
JAKMIP2 PREPL CCDC90B ZNF667 NKIRAS1 ZFP62 BTBD8 MORN4 GDAP1 RBM5 CXADR RP1-52D1.1 DNM3 ODF2L RCAN2 ATXN7L1 STMN1 TMEM178A RC3H2 EIF1P5 PCDHA13 TMEM178B TMEM35A PRRT2 ABI2
KIAA1958 MYT1L RP11-302F12.1 LRRC37B ARGLU1 SLC4A8 VPS45 FBXO11 SCD5 FSIP2 MATCAP1 RBFOX2 MTND5P19 MAST1 PAK3 APC KLHL10 NRXN1 PGAP1 SUCLA2P3 MYEF2 PCDHB18P SCHIP1 RAB3A LY6H
